# L-selenocysteine biosynthetic process

Organism: Xenopus tropicalis
Source: Gene Ontology annotations
Aspect: biological process
Evidence codes: IBA biological aspect of ancestor; IEA electronic annotation; ISS sequence or structural similarity

The chemical reactions and pathways resulting in the formation of L-selenocysteine, an essential component of glutathione peroxidase and some other proteins.

Genes annotated directly (2):
- sephs1 (selenophosphate synthetase 1): acts upstream of or within, ISS | involved in, IBA
- sephs3 (selenophosphate synthetase 3): acts upstream of or within, IEA | involved in, IBA

Identifier: GO:0016260
Synonyms: selenocysteine anabolism; selenocysteine biosynthesis; selenocysteine formation; selenocysteine synthesis
Parent terms: is a amino acid biosynthetic process; is a modified amino acid biosynthetic process; is a proteinogenic amino acid biosynthetic process
